Organism: Bos taurus
Source: Gene Ontology annotations
Aspect: cellular component
Evidence codes: IEA electronic annotation

Genes annotated directly (1):
- ELANE (elastase, neutrophil expressed): is active in, IEA

Genes annotated directly: located in, IEA (4):
- HEXA (hexosaminidase subunit alpha)
- STX3 (syntaxin 3)
- STXBP2 (syntaxin binding protein 2)
- STX7 (syntaxin 7)

Further genes annotated to more specific terms (2):
VAMP8, PRTN3

GO term: azurophil granule
Primary lysosomal granule readily stainable with a Romanowsky stain.
Identifier: GO:0042582
Synonyms: primary granule
Parent terms: is a primary lysosome; is a secretory granule
Child terms with annotated genes: azurophil granule membrane (1); azurophil granule lumen (1)
